# PMC6759650 F4

Organism: Homo sapiens
Source: Enrichr library PFOCR Pathways 2023
Set type: genes read from a pathway figure of a published paper
Resource: https://pfocr.wikipathways.org/

Genes (22):
CDKN1A, CTNNB1, EGFR, EP300, ESR1, ESR2, FOS, FOXM1, HDAC1, HIF1A, IGFBP2, JUN, MYBL2, NCOA2, NCOA3, RARA, SP1, SP3, STAT3, TFAP2C, TP63, TRP63

Study: PMC6759650
